cellular response to stimulus
Homo sapiens, Harmonizome dataset GO Biological Process Annotations 2015

Any process that results in a change in state or activity of a cell (in terms of movement, secretion, enzyme production, gene expression, etc.) as a result of a stimulus. The process begins with detection of the stimulus by a cell and ends with a change in state or activity or the cell. (Gene Ontology, GO_0051716)

Link: http://amigo.geneontology.org/amigo/term/GO:0051716
Set type: biological process

Genes (2063):
AACS, AANAT, AARS1, AATF, ABCA1, ABL1, ABL2, ABRAXAS1, ABRAXAS2, ABTB2, ACAA2, ACADVL, ACAP2, ACBD5, ACD, ACER1, ACER2, ACOD1, ACSL6, ACTA1, ACTL6A, ACTR5, ACTR8, ACVR1, ACVR2A,
ACVRL1, ADAM8, ADAM9, ADAMTS12, ADAMTS7, ADCY1, ADCY2, ADCY3, ADCY4, ADCY5, ADCY6, ADCY7, ADCY8, ADCY9, ADCYAP1, ADD1, ADIPOQ, ADIRF, ADM, ADNP2, ADORA2B, ADPRS, ADRA2A, ADSS1, ADSS2,
AEN, AGAP3, AGT, AGTR2, AICDA, AIF1, AIFM1, AIM2, AKAP6, AKAP9, AKR1C1, AKR1C2, AKR1C3, AKR1C4, AKT1, AKT1S1, AKT2, ALAD, ALB, ALDH1A2, ALDH3B1, ALKBH1, ALKBH2, ALKBH3, ALKBH7,
ALKBH8, ALOX12, ALOX15, ALOX5AP, ALPL, ALYREF, AMFR, ANGPT2, ANGPT4, ANK3, ANKRD1, ANKRD2, ANKS4B, ANXA1, AOC1, AP5S1, AP5Z1, APAF1, APBB1, APC, APEX1, APEX2, APLF, APLP1, APOA1,
APOA5, APOB, APOBEC1, APOC3, APOD, APOE, APRT, APTX, AQP1, AQP2, AQP4, AQP8, AQP9, ARFGAP1, ARG1, ARHGEF2, ARHGEF6, ARNT, ARPP21, ASCL1, ASF1A, ASGR1, ASH2L, ASIC1, ASIC2,
ASNS, ASS1, ASTE1, ATAD5, ATF1, ATF2, ATF3, ATF4, ATF6, ATF6B, ATG10, ATG12, ATG14, ATG2A, ATG2B, ATG4A, ATG4B, ATG4C, ATG4D, ATG5, ATG7, ATM, ATMIN, ATP13A2, ATP1A1,
ATP1A2, ATP1A3, ATP23, ATP2A1, ATP2A2, ATP2B4, ATP6V0D1, ATR, ATRIP, ATRX, ATXN3, ATXN3L, AURKB, AVPR1A, AVPR1B, AVPR2, AXIN1, AXIN2, AXL, BABAM1, BABAM2, BACH1, BAD, BAG3, BAG4,
BAG6, BAK1, BARD1, BATF, BAX, BAZ1B, BCAR1, BCAS3, BCCIP, BCL10, BCL2, BCL2A1, BCL2L1, BCL2L10, BCL2L11, BCL2L2, BCL3, BCL6, BCLAF1, BDNF, BECN1, BGLAP, BHLHA15, BID, BLK,
BLM, BMAL1, BMP2, BMP4, BMP6, BMP7, BMPR2, BNIP3, BOK, BRAF, BRCA1, BRCA2, BRCC3, BRD4, BRINP1, BRINP2, BRINP3, BRIP1, BRSK1, BRSK2, BTG2, BTK, BTRC, C10orf90, C2CD5,
CA2, CA9, CAB39, CACNA1H, CACTIN, CACYBP, CAD, CADPS2, CALB1, CALCA, CALCRL, CALR, CAMK2A, CAMK2B, CAMK2D, CAMK2G, CAMP, CAPN10, CAPN2, CAPN3, CARF, CARTPT, CASP1, CASP12, CASP14,
CASP2, CASP3, CASP4, CASP5, CASP8, CASP8AP2, CASP9, CASQ2, CAT, CAV1, CCAR2, CCDC47, CCDC62, CCDC88C, CCKAR, CCL2, CCL20, CCL3, CCL5, CCL7, CCM2, CCNA2, CCNB1, CCND1, CCNG1,
CCNH, CCNK, CCNO, CCR5, CCR7, CD14, CD180, CD36, CD40, CD44, CD58, CD63, CD68, CD69, CD86, CDC14B, CDC25A, CDC42EP5, CDC45, CDC5L, CDC7, CDC73, CDCA5, CDH1, CDIP1,
CDK1, CDK2, CDK5RAP3, CDK7, CDK9, CDKN1A, CDKN1B, CDKN2A, CDKN2AIP, CDKN2B, CEBPA, CEBPB, CEBPE, CEP164, CEP63, CER1, CERS1, CERT1, CETN1, CETN2, CFTR, CGAS, CHAC1, CHAF1A, CHAF1B,
CHCHD6, CHD1L, CHD2, CHD6, CHEK1, CHEK2, CHI3L1, CHL1, CHP1, CHP2, CHRNA4, CHUK, CIB1, CIDEB, CINP, CITED2, CLCA1, CLEC3B, CLIC4, CLN3, CLOCK, CLPB, CLSPN, CMA1, CMPK2,
CNGA1, CNGB1, CNN2, COL16A1, COL1A1, COL1A2, COL2A1, COL3A1, COL4A1, COL4A2, COL5A2, COL6A1, COMT, COP1, COQ7, CORO1A, CPB2, CPEB1, CPEB2, CPEB3, CPEB4, CPS1, CPT1A, CRADD, CREB1,
CREB3L1, CREB3L2, CREB3L3, CREB3L4, CREBBP, CRH, CRHBP, CRHR1, CRHR2, CRIP1, CRIPTO, CRKL, CRP, CRY1, CRY2, CRYAB, CRYGD, CSF1R, CSF2, CSF2RB, CSF3, CSK, CSNK1D, CSPG5, CTC1,
CTDSP2, CTH, CTLA4, CTNNA1, CTNNB1, CTR9, CTSB, CTSH, CTSL, CTSS, CTSV, CUL2, CUL4A, CUL4B, CUL7, CUX2, CX3CR1, CXCL10, CXCL16, CXCL8, CXCR4, CXXC1, CYBA, CYP11A1, CYP11B1,
CYP11B2, CYP17A1, CYP1A1, CYP1A2, CYP1B1, CYP26A1, CYP26B1, CYP7A1, DAB2, DAB2IP, DAP, DAPK1, DAPK3, DCLRE1A, DCLRE1B, DCLRE1C, DCPS, DCSTAMP, DCTN1, DDB1, DDB2, DDC, DDIAS, DDIT3, DDIT4,
DDRGK1, DDX1, DDX11, DDX3X, DDX41, DENND4C, DERL1, DERL2, DERL3, DGAT2, DHRS2, DHX9, DIAPH1, DLL4, DLX5, DMAP1, DMTN, DNA2, DNAJA1, DNAJB1, DNAJB11, DNAJB9, DNAJC10, DNAJC15, DNAJC3,
DNMT1, DNMT3A, DNMT3B, DPEP1, DPYSL3, DRD1, DRD5, DSC2, DSPP, DSTYK, DTL, DTX3L, DTYMK, DUSP1, DUSP10, DUSP19, DUSP28, DUSP3, DUSP4, DUSP6, DUSP7, DUSP9, DYNAP, DYRK2, E2F1,
E2F7, ECRG4, ECT2, EDEM1, EDN1, EDNRA, EDNRB, EEF1A1, EEF1D, EEPD1, EGFR, EGLN1, EGLN2, EGLN3, EGR1, EGR2, EGR3, EGR4, EHD1, EHD4, EI24, EID3, EIF2A, EIF2AK1, EIF2AK2,
EIF2AK3, EIF2AK4, EIF2B1, EIF2B2, EIF2B3, EIF2B4, EIF2B5, EIF2S1, ELAPOR1, ELK1, ELOB, ELOC, EMD, EME1, EME2, EMSY, ENDOV, ENG, ENPP1, EP300, EPAS1, EPB41L5, EPC2, EPHA2, EPHA3,
EPO, EPRS1, ERCC1, ERCC2, ERCC3, ERCC4, ERCC5, ERCC6, ERCC6L2, ERCC8, ERN1, ERN2, ERO1A, ERP27, ERP44, ESCO2, ESR1, ETS1, ETV5, EXO1, EXO5, EXTL3, EYA1, EYA2, EYA3,
EYA4, EZH2, FAAP100, FAAP20, FAAP24, FABP1, FABP4, FADD, FADS1, FAM162A, FAN1, FANCA, FANCB, FANCC, FANCD2, FANCE, FANCF, FANCG, FANCI, FANCL, FANCM, FAS, FASN, FBH1, FBN1,
FBP1, FBXO22, FBXO31, FBXO32, FBXO45, FBXO6, FECH, FEN1, FER, FEZ1, FFAR2, FFAR3, FFAR4, FGB, FGF1, FGR, FIGNL1, FKBP14, FKBP4, FLT1, FLT3, FLT4, FMN2, FNDC1, FNIP1,
FNIP2, FNTA, FOS, FOSB, FOSL1, FOSL2, FOXA3, FOXF1, FOXM1, FOXN3, FOXO1, FOXO3, FOXO4, FSTL3, FXN, FYN, FZD10, FZD4, FZD5, FZD7, FZR1, G6PD, GABARAPL2, GABRA1, GABRB1,
GABRB2, GABRB3, GABRG2, GADD45A, GAPDH, GAREM1, GAS1, GAS2L1, GAS6, GATA1, GATA3, GATA4, GATA5, GATA6, GBA1, GBP2, GBP5, GBP6, GCG, GCGR, GCK, GCM2, GDF2, GEN1, GFAP,
GFI1, GFPT1, GFRAL, GHR, GHRHR, GHSR, GIGYF2, GJA1, GJB2, GJB6, GLI2, GLP1R, GLP2R, GLRX2, GLUL, GML, GNA11, GNAT1, GNB1, GNB2, GNB3, GNB4, GNB5, GNG10, GNG11,
GNG12, GNG13, GNG2, GNG3, GNG4, GNG5, GNG7, GNG8, GNGT1, GNL1, GNRHR, GOSR2, GOT1, GPD1, GPER1, GPLD1, GPR173, GPR22, GPR68, GPS1, GPS2, GPX1, GRB2, GRIK5, GRIN1,
GRK1, GRM1, GSDMD, GSK3A, GSK3B, GSN, GSTM2, GSTO1, GSTO2, GSTP1, GTF2H1, GTF2H3, GTF2H4, GTF2H5, GTSE1, GUCA1A, GUCA1B, GUCA1C, GUCY2D, GUCY2F, H2AC25, H2AX, H2AZ1, HABP4, HAS1,
HAS2, HAX1, HCK, HCN1, HCN2, HCN3, HCN4, HCRTR1, HCRTR2, HDAC2, HDAC3, HDAC5, HDAC6, HDAC9, HDGF, HELQ, HERC2, HERPUD1, HEY1, HEYL, HFE, HGF, HIC1, HIF1A, HIF1AN,
HIF3A, HIGD1A, HIKESHI, HINFP, HIPK1, HIPK2, HLA-DPA1, HLTF, HMGA1, HMGA2, HMGB2, HMGCS1, HMGN1, HMOX1, HOXA1, HOXA2, HP1BP3, HRAS, HRH1, HSBP1, HSD17B1, HSF1, HSP90AA1, HSP90AB1, HSP90B1,
HSPA1L, HSPA5, HSPA6, HSPA8, HSPB1, HTR1B, HTR3A, HTRA2, HUS1, HUS1B, HUWE1, HVCN1, HYAL1, HYAL2, HYAL3, HYOU1, IBSP, ICAM1, ID2, IER3, IFI16, IFIT1, IFIT2, IFIT3, IFNB1,
IFNG, IGF2, IGFBP1, IGFBP2, IGFBP5, IGFBP7, IGHMBP2, IKBKB, IKBKE, IKBKG, IL10, IL12B, IL12RB1, IL13, IL15, IL17A, IL18, IL18BP, IL1A, IL1B, IL1RN, IL24, IL3RA, IL4, IL6,
ILRUN, IMPDH2, ING4, INHBA, INHBB, INIP, INO80, INO80B, INO80C, INO80D, INO80E, INPP5K, INSIG1, INSIG2, INSR, INSRR, INTS3, INTS7, IPO5, IQGAP1, IQGAP3, IRAK1, IRAK2, IRAK4, IREB2,
IRF1, IRF3, IRF7, IRF8, IRS1, IRS2, ISL1, ITGA2, ITGA6, ITGB1, ITGB1BP1, ITPR1, ITPR2, JAK2, JAM3, JMY, JUN, JUNB, JUND, JUP, KASH5, KAT2B, KAT5, KAT6A, KCNA1,
KCNC2, KCND2, KCNE1, KCNE2, KCNH2, KCNJ11, KCNJ2, KCNK18, KCNK3, KCNK4, KCNQ1, KDELR3, KDM2A, KDM6B, KDR, KEAP1, KIDINS220, KIF22, KIN, KIT, KLF1, KLF10, KLF11, KLF15, KLF2,
KLF3, KLF4, KLF5, KLF9, KLHDC3, KMT2E, KRT10, KRT13, KRT20, LAMTOR1, LAMTOR2, LAMTOR3, LAMTOR4, LAMTOR5, LBP, LCE1D, LCK, LCN2, LDHA, LEF1, LEP, LGALS1, LHCGR, LHX1, LIG1,
LIG3, LIG4, LILRB1, LIMS1, LITAF, LMNA, LMO2, LONP1, LPAR1, LPIN1, LRP6, LRP8, LRRK2, LTBR, LTK, LYN, MACROD1, MACROD2, MAD2L2, MAEL, MAGI2, MAP1LC3A, MAP1LC3B, MAP1LC3B2, MAP1LC3C,
MAP2, MAP2K1, MAP2K2, MAP2K3, MAP2K4, MAP2K5, MAP2K6, MAP2K7, MAP3K1, MAP3K10, MAP3K11, MAP3K12, MAP3K13, MAP3K14, MAP3K2, MAP3K20, MAP3K5, MAP3K7, MAP4K2, MAP4K3, MAPK1, MAPK10, MAPK11, MAPK12, MAPK14,
MAPK3, MAPK7, MAPK8, MAPK8IP2, MAPK9, MAPKAPK2, MAPKAPK3, MAPKAPK5, MARF1, MAS1, MASTL, MATN2, MAVS, MAX, MBD4, MBTPS1, MBTPS2, MC1R, MCL1, MCM2, MCM7, MCM8, MCM9, MCRS1, MCTS1,
MDC1, MDM2, MDM4, MED1, MEF2A, MEF2C, MEIOB, MEN1, METAP1, METAP2, MFAP4, MGARP, MGME1, MGMT, MGST1, MICA, MICALL1, MIF, MINK1, MKNK2, MLC1, MLH1, MLH3, MLST8, MLXIPL,
MME, MMP2, MMP3, MMS19, MMS22L, MNAT1, MNDA, MOAP1, MORF4L1, MORF4L2, MPG, MPV17, MRC1, MRE11, MRPS11, MRPS26, MRPS35, MRPS9, MSH2, MSH3, MSH4, MSH5, MSH6, MSR1, MSTN,
MSX1, MSX2, MT1A, MT1B, MT1E, MT1F, MT1G, MT1H, MT1M, MT1X, MT2A, MT3, MTA1, MTOR, MTSS1, MTUS1, MUC1, MUL1, MUM1, MUS81, MUTYH, MYB, MYBBP1A, MYC, MYD88,
MYDGF, MYH13, MYLK, MYLK3, MYO5A, MYO6, MYOCD, MYOD1, MYOF, MYOG, N4BP1, NABP1, NABP2, NBN, NBR1, NCF2, NCK1, NCOA1, NCOA2, NCOA3, NCOA6, NDOR1, NDRG1, NDUFA13, NEDD4,
NEFL, NEIL1, NEIL2, NEIL3, NEK1, NEK11, NEK4, NEK6, NET1, NEURL1, NEUROD1, NEUROD2, NEXMIF, NFATC2, NFATC3, NFATC4, NFE2L1, NFE2L2, NFIL3, NFKB1, NFKBIA, NFKBIB, NFKBIL1, NFRKB, NHEJ1,
NIBAN1, NIPBL, NKX3-1, NKX6-1, NLRP12, NLRP3, NMT1, NMT2, NOC2L, NOD1, NOD2, NOG, NONO, NOS1, NOS2, NOTCH1, NOX1, NOX4, NPAS2, NPC1, NPEPPS, NPFFR1, NPFFR2, NPHS1, NPM1,
NPNT, NPPA, NPR2, NPTX1, NR1D1, NR1H3, NR1H4, NR3C1, NR4A1, NR4A2, NREP, NRP1, NSMCE1, NSMCE2, NSMCE3, NSMCE4A, NSMF, NTHL1, NTRK1, NTRK2, NTRK3, NUAK1, NUAK2, NUDT1, NUGGC,
NUPR1, OCSTAMP, OGG1, OGT, OMG, OPA1, OPN4, OPRD1, OPRM1, OPTN, OR51E2, OS9, OSBPL7, OSER1, OSR1, OTUB1, OXR1, OXSR1, OXTR, P2RX4, P2RX7, P2RY11, P4HB, PACRG, PAF1,
PAK1, PALB2, PALM, PARG, PARK7, PARP1, PARP16, PARP2, PARP3, PARP4, PARP9, PARPBP, PAX2, PAX6, PAX8, PAX9, PAXIP1, PAXX, PBK, PCGF2, PCK2, PCLAF, PCNA, PCP2, PCSK9,
PDCD5, PDCD6, PDE1B, PDE2A, PDE3A, PDE3B, PDE4A, PDE4B, PDE4D, PDE6A, PDE6B, PDE6G, PDGFB, PDGFC, PDGFD, PDGFRA, PDGFRB, PDIA2, PDIA3, PDIA4, PDIA5, PDIA6, PDILT, PDK2, PDK3,
PDK4, PDPK1, PDXP, PEA15, PELP1, PFN1, PGAP2, PGF, PHB1, PHC1, PHF1, PHLDA3, PHOX2B, PICK1, PID1, PIDD1, PIF1, PIK3C3, PIK3R1, PIK3R2, PIK3R4, PINK1, PKD1L3, PKD2, PKD2L1,
PKLR, PLA2G1B, PLA2G4A, PLA2G4F, PLA2G6, PLA2R1, PLAT, PLCG1, PLEKHA1, PLK1, PLK3, PLK5, PLOD3, PLSCR3, PLSCR4, PMAIP1, PML, PMS1, PMS2, PNKP, PNPT1, POLA1, POLB, POLD1, POLD2,
POLD3, POLD4, POLE, POLE2, POLG2, POLH, POLI, POLK, POLL, POLM, POLN, POLQ, POLR2A, POLR2B, POLR2C, POLR2D, POLR2E, POLR2F, POLR2G, POLR2H, POLR2I, POLR2J, POLR2K, POLR2L, POR,
POU3F2, PPARD, PPARG, PPARGC1A, PPARGC1B, PPAT, PPEF1, PPID, PPIF, PPM1E, PPM1F, PPP1R15A, PPP1R9B, PPP2CB, PPP2R5B, PPP2R5D, PPP3CA, PPP3CB, PPP5C, PRDX2, PRDX3, PRDX5, PREB, PRIMPOL, PRKAA1,
PRKAA2, PRKACA, PRKACB, PRKACG, PRKAR1A, PRKAR1B, PRKAR2A, PRKAR2B, PRKCA, PRKCB, PRKCD, PRKCE, PRKCI, PRKCQ, PRKD1, PRKD2, PRKDC, PRKN, PRKRA, PRMT6, PRNP, PRPF19, PSAP, PSEN1, PSMA1,
PSMA2, PSMA3, PSMA4, PSMA5, PSMA6, PSMA7, PSMA8, PSMB1, PSMB10, PSMB11, PSMB2, PSMB3, PSMB4, PSMB5, PSMB6, PSMB7, PSMB8, PSMB9, PSMC1, PSMC2, PSMC3, PSMC4, PSMC5, PSMC6, PSMD1,
PSMD10, PSMD11, PSMD12, PSMD13, PSMD14, PSMD2, PSMD3, PSMD4, PSMD5, PSMD6, PSMD7, PSMD8, PSMD9, PSME1, PSME2, PSME3, PSME4, PSMF1, PTCH1, PTGDR, PTGER2, PTGER4, PTGES3, PTGFR, PTGIS,
PTGS2, PTK2B, PTK6, PTK7, PTPN1, PTPN11, PTPRK, PTTG1, PXN, PYCARD, PYCR1, QDPR, QRFPR, RAB10, RAB11B, RAB11FIP5, RAB12, RAB13, RAB31, RAB35, RAB3GAP1, RAB8A, RAB8B, RACK1, RAD1,
RAD17, RAD18, RAD21, RAD21L1, RAD23A, RAD23B, RAD50, RAD51, RAD51AP1, RAD51B, RAD51C, RAD51D, RAD52, RAD54B, RAD54L, RAD9A, RAD9B, RAE1, RALB, RAMP2, RAMP3, RAP1A, RAP1B, RAP2A, RAPGEF1,
RAPGEF2, RAPGEF3, RARA, RARG, RASA4, RASGRP2, RB1CC1, RBBP5, RBBP7, RBBP8, RBM11, RBM22, RBM4, RBMX, RBX1, RCSD1, RCVRN, RDM1, REC8, RECQL, RECQL4, RECQL5, RELA, RELB, REN,
REST, RET, REV1, REV3L, RFC1, RFC2, RFC3, RFC4, RFC5, RFWD3, RGCC, RGS14, RGS9, RGS9BP, RHBDD1, RHNO1, RHO, RHOB, RHOQ, RIF1, RIPK1, RIPK2, RNASE4, RNASEH2A, RNF121,
RNF149, RNF168, RNF169, RNF175, RNF34, RNF8, ROBO2, ROMO1, ROR2, RORA, RORC, RP1, RPA1, RPA2, RPA3, RPA4, RPAIN, RPE65, RPL13A, RPL3, RPS27A, RPS27L, RPS3, RPS6KA1, RPS6KA2,
RPS6KA3, RPS6KA5, RPS6KA6, RPS6KB1, RPTOR, RRAGA, RRAGB, RRAGC, RRAGD, RRM2B, RRP8, RTEL1, RTN4RL1, RTN4RL2, RUNX1, RUNX2, RUVBL1, RUVBL2, RXRB, RYR1, RYR2, RYR3, S100B, SAG, SATB2,
SCAMP5, SCAP, SCARA5, SCN2A, SCN5A, SCX, SDF2L1, SEC31A, SEL1L, SELENOK, SELENOS, SELPLG, SEM1, SERP1, SERPINB6, SERPINB9, SERPINE1, SERPINF1, SESN1, SETD2, SETD7, SETMAR, SETX, SFN, SFPQ,
SFR1, SFRP1, SFRP2, SFTPC, SGK1, SGMS1, SH2D3A, SH2D3C, SH3BP4, SHC1, SHH, SHISA5, SHPK, SHPRH, SHROOM2, SHROOM3, SIGLEC15, SIK2, SIN3A, SIPA1, SIRT1, SIRT2, SIRT4, SKP2, SLAMF8,
SLC11A2, SLC12A6, SLC16A1, SLC18A2, SLC1A2, SLC24A1, SLC25A23, SLC25A24, SLC25A33, SLC26A3, SLC26A6, SLC29A1, SLC2A1, SLC2A4, SLC2A5, SLC30A9, SLC31A1, SLC34A1, SLC38A9, SLC39A4, SLC39A5, SLC52A3, SLC5A5, SLC6A12, SLC6A4,
SLC8A1, SLC8A3, SLC9A1, SLIT2, SLIT3, SLU7, SLX4, SMAD1, SMAD5, SMAD7, SMAD9, SMARCA5, SMARCAL1, SMARCB1, SMC1A, SMC3, SMC5, SMC6, SMG1, SMO, SMPD4, SMUG1, SMYD3, SNAI2, SNCA,
SNCG, SNW1, SOCS1, SOCS2, SOD1, SOD2, SORBS1, SOST, SOX4, SOX5, SOX6, SOX9, SP100, SPARC, SPATA18, SPDYA, SPHK1, SPIDR, SPON2, SPRTN, SQSTM1, SRC, SREBF1, SREBF2, SRF,
SRPRA, SRPRB, SRPX, SSH1, SSR1, SSRP1, SSTR1, SSTR2, SSTR3, SSTR4, SSTR5, ST20, ST3GAL6, ST8SIA1, STAC, STAR, STAT1, STAT3, STAT5A, STAT5B, STAT6, STC1, STC2, STING1, STK11,
STK16, STK39, STMN2, STOML2, STRA13, STRA8, STRADB, STUB1, STXBP4, SUMO1, SUPT16H, SUSD6, SUV39H1, SUV39H2, SWI5, SWSAP1, SYF2, SYK, SYNCRIP, SYP, SYVN1, TAB1, TAB2, TAB3, TAF1,
TAF9, TAOK1, TAOK2, TAOK3, TARDBP, TATDN2, TBC1D4, TBL2, TBX1, TBX2, TBX21, TBX3, TCEA1, TCF7, TCF7L2, TDG, TDP1, TDP2, TENT4A, TERF2, TERF2IP, TERT, TESC, TFAP2A, TFAP4,
TFDP3, TFEC, TFPT, TFRC, TGFB1, TGFBR1, TH, THBS1, THBS4, THOC1, TICRR, TIMELESS, TIMP2, TIMP3, TIPARP, TIPIN, TIPRL, TIRAP, TJP1, TLE5, TLK1, TLK2, TLN1, TLR1, TLR2,
TLR3, TLR4, TLR5, TLR6, TLR7, TLR8, TMBIM6, TMEM100, TMEM109, TMEM161A, TMF1, TMX1, TMX3, TMX4, TNC, TNF, TNFAIP3, TNFRSF10A, TNFRSF10B, TNFRSF19, TNFRSF1A, TNFRSF1B, TNFRSF21, TNFRSF8, TNFSF14,
TNFSF4, TNIP2, TNIP3, TNMD, TNP1, TNRC6A, TONSL, TOP2A, TOPBP1, TOPORS, TP53, TP53BP1, TP53INP1, TP63, TP73, TPH2, TPM1, TPP1, TPR, TRAF2, TRAF6, TRAF7, TREM2, TREX1, TREX2,
TRIAP1, TRIB1, TRIB3, TRIM24, TRIM28, TRIM63, TRIP12, TRIP13, TRPC6, TRPM1, TRPV1, TRPV4, TRRAP, TSPO, TSPYL2, TSPYL5, TTC5, TUBA1B, TWF2, TWIST1, TXN2, TXNDC11, TXNDC2, TXNDC5, TXNDC8,
TXNIP, TXNL1, UACA, UBA1, UBA5, UBA52, UBB, UBC, UBE2A, UBE2B, UBE2D1, UBE2D2, UBE2D3, UBE2E2, UBE2K, UBE2L3, UBE2N, UBE2NL, UBE2T, UBE2U, UBE2V2, UBE2W, UBQLN1, UBR1, UBR2,
UBR5, UCHL5, UCK2, UCN2, UCN3, UCP2, UCP3, UFC1, UFL1, UFM1, UGT1A1, UGT1A10, UGT1A3, UGT1A4, UGT1A5, UGT1A6, UGT1A7, UGT1A8, UGT1A9, UGT2A3, UGT2B10, UGT2B11, UGT2B15, UGT2B17, UGT2B28,
UGT2B4, UGT2B7, UGT3A1, UGT3A2, UGT8, UHRF1, UIMC1, ULK1, ULK3, UMODL1, UMPS, UNG, UPF1, UPP1, URI1, UROS, USF1, USP1, USP10, USP16, USP19, USP28, USP3, USP33, USP47,
USP7, UVRAG, UVSSA, VAMP2, VAPB, VASN, VAV3, VCAM1, VCP, VEGFA, VHL, VIL1, VKORC1L1, VRK2, WAC, WBP2, WDFY3, WDR33, WDR45, WDR45B, WDR48, WDTC1, WFS1, WIPI1, WIPI2,
WNT1, WNT10A, WNT10B, WNT11, WNT16, WNT2, WNT2B, WNT3, WNT3A, WNT4, WNT5A, WNT5B, WNT6, WNT7A, WNT7B, WNT8B, WNT9A, WNT9B, WRN, WT1, WWOX, XAB2, XBP1, XCL1, XIAP,
XPA, XPC, XRCC1, XRCC2, XRCC3, XRCC4, XRCC5, XRCC6, XYLT1, YAP1, YBX3, YES1, YIF1A, YOD1, YWHAE, YWHAG, YY1, ZBTB17, ZBTB32, ZBTB4, ZBTB40, ZC3H12A, ZEB1, ZFAND2A, ZFAND6,
ZFYVE26, ZMAT3, ZNF16, ZNF236, ZNF277, ZNF35, ZNF385A, ZNF580, ZNF703, ZNF830, ZPR1, ZRANB3, ZSWIM7
